hth (homothorax)
Drosophila melanogaster, TFLink, small- and large-scale evidence

Targets (88):
- CG17834 (uncharacterized protein)
- ps (pasilla)
- RpS13 (Ribosomal protein S13)
- ey (eyeless)
- rho (rhomboid)
- mon2 (monensin sensitivity 2)
- SoxN (SoxNeuro)
- en (engrailed)
- regucalcin (regucalcin)
- Dpit47 (DNA polymerase interacting tpr containing protein of 47kD)
- lbe (ladybird early)
- unc-13-RB
- Asator (asator)
- unc-13 (unc-13)
- pan (pangolin)
- Dll (Distal-less)
- Ank (Ankyrin)
- CG46339 (uncharacterized protein)
- CycE (Cyclin E)
- sna (snail)
- Rox8 (Rox8)
- dpp (decapentaplegic)
- MED26 (Mediator complex subunit 26)
- regucalcin-RD
- Scr (Sex combs reduced)
- ss (spineless)
- CG14767 (uncharacterized protein)
- myo (myoglianin)
- slp2 (sloppy paired 2)
- pnt (pointed)
- Naglu (N-acetyl-alpha-glucosaminidase)
- Cals (Calsyntenin)
- ps-RK
- sick (sickie)
- ap (apterous)
- Afti (Aftiphilin)
- Tdg (Thymine DNA glycosylase)
- Hers (Histone gene-specific Epigenetic Repressor in late S phase)
- hth (homothorax)
- Dyrk3 (Dual-specificity tyrosine phosphorylation-regulated kinase 3)
- Actbeta (Activin-beta)
- spi (spitz)
- Rh5 (Rhodopsin 5)
- Cadps (Calcium-dependent secretion activator)
- noc (no ocelli)
- CaMKII (Calcium/calmodulin-dependent protein kinase II)
- CG14767-RB
- ATPsynbeta (ATP synthase, beta subunit)
- spz (spatzle)
- lab (labial)
- Thd1-RA
- CG31998 (uncharacterized protein)
- tna-RB
- ovo (ovo)
- CG11360 (uncharacterized protein)
- ATPsynE (ATP synthase, subunit E)
- Ptip (PAX transcription activation domain interacting protein)
- CG5986 (uncharacterized protein)
- Arf4 (ADP ribosylation factor 4)
- Pvf2 (PDGF- and VEGF-related factor 2)
- ci (cubitus interruptus)
- Sox14 (Sox box protein 14)
- tsh (teashirt)
- ph-p (polyhomeotic proximal)
- RpS3A (Ribosomal protein S3A)
- CG32133-RA
- vvl (ventral veins lacking)
- spn-B (spindle B)
- Pur-alpha (Purine-rich binding protein-alpha)
- CG42806-RB
- CG34347 (uncharacterized protein)
- Hex-A (Hexokinase A)
- bs (blistered)
- H15 (H15)
- CG11076 (uncharacterized protein)
- Pld (Phospholipase D)
- sda
- PAN3 (Poly(A) specific ribonuclease subunit PAN3)
- Vha100-2 (Vacuolar H[+] ATPase 100kD subunit 2)
- CSN8 (COP9 signalosome subunit 8)
- CG31998-RA
- unc-13-RC
- Su(var)2-HP2 (Su(var)2-HP2)
- Sec61beta (Sec61 beta subunit)
- CG2003 (uncharacterized protein)
- CG8673 (uncharacterized protein)
- BcDNA.GH07466
- tna (tonalli)
